Organism: Homo sapiens
Source: miEAA, miRWalk GO mature

microRNAs (15):
- hsa-miR-181c-5p
- hsa-miR-146b-5p
- hsa-miR-221-3p
- hsa-miR-504-5p
- hsa-miR-186-5p
- hsa-miR-296-5p
- hsa-miR-1-3p
- hsa-miR-335-5p
- hsa-miR-148b-3p
- hsa-miR-185-5p
- hsa-miR-101-5p
- hsa-miR-122-5p
- hsa-miR-30a-5p
- hsa-miR-365a-3p
- hsa-miR-222-3p

microRNA set: GO0035234 germ cell programmed cell death
